Gene list: Chondromatosis
Species: Homo sapiens
Database: Harmonizome dataset DisGeNET Gene-Disease Associations
Link: https://www.disgenet.org/browser/0/1/0/C0206636
Set type: disease
Association: gene-disease associations curated from genetic association studies
Measurement: genetic association by data aggregation from genome-wide association and other genetic association studies

Genes (20):
- ACVR2A (activin A receptor type 2A)
- BCOR (BCL6 corepressor)
- CD44 (CD44 molecule (IN blood group))
- DERL1 (derlin 1)
- FN1 (fibronectin 1)
- FOS (Fos proto-oncogene, AP-1 transcription factor subunit)
- FOSB (FosB proto-oncogene, AP-1 transcription factor subunit)
- GLI1 (GLI family zinc finger 1)
- GLI3 (GLI family zinc finger 3)
- GRM1 (glutamate metabotropic receptor 1)
- H3-3A (H3.3 histone A)
- H3-3B (H3.3 histone B)
- IGF1 (insulin like growth factor 1)
- KMT2A (lysine methyltransferase 2A)
- PTCH1 (patched 1)
- SLC29A2 (solute carrier family 29 member 2)
- TGFB3 (transforming growth factor beta 3)
- TNF (tumor necrosis factor)
- USP6 (ubiquitin specific peptidase 6)
- VEGFA (vascular endothelial growth factor A)
